# regulation of reactive oxygen species metabolic process

Organism: Canis lupus familiaris
Source: Gene Ontology annotations
Aspect: biological process
Evidence codes: IBA biological aspect of ancestor; IEA electronic annotation

Any process that modulates the frequency, rate or extent of reactive oxygen species metabolic process.

Genes annotated directly (1):
- COQ7 (coenzyme Q7, hydroxylase): involved in, IBA; IEA

Genes annotated directly: involved in, IEA (11):
BCO2, FOXM1, LRRK2, PARL, PDK3, PID1, PINK1, PRKN, RIPK1, RNF41, TNF

Further genes annotated to more specific terms (42):
ABCD1, ABCD2, ADGRB1, AGT, ALOX5, ATP7A, BRCA1, CCN6, CD36, COXFA4L2, CRP, DCXR, F2, F2RL1, HDAC6, HIF1A, HVCN1, INS, ITGAM, MMP3, MYCN, NFE2L2, NOXA1, PDGFB, PDGFRB,
PIKFYVE, PLIN5, PRKCD, RAB27A, ROMO1, SIRT5, SLC25A33, SNCA, SPHK2, SYK, TGFB1, TGFBR2, THBS1, TLR4, TSPO, UCP1, ZNF205

Identifier: GO:2000377
Synonyms: regulation of reactive oxygen species metabolism; regulation of ROS metabolic process
Parent terms: is a regulation of metabolic process
Regulates: regulates reactive oxygen species metabolic process
Child terms with annotated genes: regulation of hydrogen peroxide metabolic process (5); regulation of superoxide metabolic process (9); regulation of reactive oxygen species biosynthetic process (17); negative regulation of reactive oxygen species metabolic process (13); positive regulation of reactive oxygen species metabolic process (23)
